Organism: Xenopus laevis
Source: Gene Ontology annotations
Aspect: biological process
Evidence codes: IEP expression pattern; IMP mutant phenotype; ISA sequence alignment

Genes annotated directly (2):
- fgf9.S (fibroblast growth factor 9 S homeolog): acts upstream of or within, ISA PMID:16219985
- dmrt1.L (doublesex and mab-3 related transcription factor 1 L homeolog): acts upstream of or within, IEP PMID:15988164; IMP PMID:17118014

Further genes annotated to more specific terms (1):
- tcf21.L (transcription factor 21 L homeolog)

GO term: male gonad development
The process whose specific outcome is the progression of the male gonad over time, from its formation to the mature structure.
Identifier: GO:0008584
Synonyms: testicular development; testis development
Parent terms: is a gonad development; part of development of primary male sexual characteristics
Child terms with annotated genes: Sertoli cell differentiation (1)
